Organism: Drosophila melanogaster
Source: Gene Ontology annotations
Aspect: molecular function
Evidence codes: IBA biological aspect of ancestor

Genes annotated directly (2):
- Acsf3 (Acyl-CoA synthetase family member 3): enables, IBA
- CG6178 (uncharacterized protein): enables, IBA

Further genes annotated to more specific terms (28):
- pdgy (pudgy)
- CG3961 (uncharacterized protein)
- Acsx4 (Acyl-CoA synthetase X4)
- DIP2 (DISCO Interacting Protein 2)
- Acsx1L (Acyl-CoA synthetase X1 L)
- CG9993 (uncharacterized protein)
- hll (heimdall)
- Acsx3 (Acyl-CoA synthetase X3)
- Acsx2 (Acyl-CoA synthetase X2)
- AcCoAS (Acetyl Coenzyme A synthase)
- CG4830 (uncharacterized protein)
- Acsf2 (Acyl-CoA synthetase family member 2)
- CG8834 (uncharacterized protein)
- CG18586 (uncharacterized protein)
- Acsx1R (Acyl-CoA synthetase X1 R)
- CG17999 (uncharacterized protein)
- CG6432 (uncharacterized protein)
- Scsalpha1 (Succinyl-coenzyme A synthetase alpha subunit 1)
- bgm (bubblegum)
- Fatp2 (Fatty acid transport protein 2)
- ScsbetaA (Succinyl-coenzyme A synthetase beta subunit, ADP-forming)
- ScsbetaG (Succinyl-coenzyme A synthetase beta subunit, GDP-forming)
- Fatp1 (Fatty acid transport protein 1)
- Acsl (Acyl-CoA synthetase long-chain)
- Fatp3 (Fatty acid transport protein 3)
- CG5568 (uncharacterized protein)
- CG4563 (uncharacterized protein)
- Scsalpha2 (Succinyl-coenzyme A synthetase alpha subunit 2)

GO term: CoA-ligase activity
Catalysis of the reaction: substrate + ATP + CoASH = AMP + diphosphate + substrate-CoA.
Identifier: GO:0016405
Parent terms: is a acid-thiol ligase activity
Child terms with annotated genes: acetyl-CoA synthetase activity (3); succinate-CoA ligase activity (4); malonyl-CoA synthetase activity (1); fatty acid-CoA ligase activity (24)
